GO term: regulation of programmed cell death
Species: Sus scrofa
Database: Gene Ontology annotations
Description: Any process that modulates the frequency, rate or extent of programmed cell death, cell death resulting from activation of endogenous cellular processes.
Identifier: GO:0043067
Parent terms: is a regulation of cellular process
Regulates: regulates programmed cell death
Child terms with annotated genes: regulation of apoptotic process (724); positive regulation of programmed cell death (282); negative regulation of programmed cell death (446); regulation of programmed necrotic cell death (17); regulation of ferroptosis (22); regulation of hydrogen peroxide-mediated programmed cell death (5); regulation of autophagic cell death (3); regulation of cornification (1)
Aspect: biological process
Further genes annotated only to more specific terms: 759
Evidence codes: IEA electronic annotation

Genes annotated directly: involved in, IEA (5):
- CASP6 (caspase 6)
- CNTF (ciliary neurotrophic factor)
- SLC7A11 (solute carrier family 7 member 11)
- TIGAR (TP53 induced glycolysis regulatory phosphatase)
- ZDHHC17 (zinc finger DHHC-type palmitoyltransferase 17)
